Transcription factor: ZNF282 (zinc finger protein 282)
Species: Homo sapiens
Database: ChEA3 tissue library, colon
Content: genes co-expressed with the factor in samples of this tissue

Co-expressed genes (300):
PRKAR1B, AUP1, ZNF576, PEX14, GTF3C5, MRPL43, METAP1, POLR2I, EXOSC5, C8orf82, TOP3A, RANBP3, RP11-77K12.1, DDX20, MRPL34, TAB1, ZNF691, NDUFA7, DCAKD, CUX1, RNF25, CPSF4, COMMD7, REEP4, CAAP1,
LRRC24, CIAPIN1, NDUFC2-KCTD14, SNAPC2, BOLA3, PIN1, RETREG3, BBS1, LAMTOR1, COPE, PEX16, SNU13, SUPT3H, AC104532.2, CHMP6, DDX49, PIK3R2, RP11-20I23.3, GALT, AC011513.3, RP11-80H5.5, SLC75A1, DNAJC17, SPATA2L, ATAT1,
TMEM143, NDUFA12, GSS, BORCS8-MEF2B, DCAF6, SLC29A3, YIPF2, RP11-561C5.4, TMEM69, HCFC1R1, RPP25L, RP5-874C20.8, ZNF232, ABCC11, SNRNP40, DTNBP1, ABHD8, C19orf53, HAUS7, C1orf210, CDK2AP2, EMC4, BRME1, CDPF1, ZP3,
FSAF1, RNF5, OTUB1, PMF1-BGLAP, RP4-613B23.5, TECR, RAD23A, REXO4, OXNAD1, MIF4GD, ABHD14B, NOL7, ZBTB45, POLE2, DHX16, PCTP, C20orf96, ZNF687, RSBN1L, CCDC159, TMSB4XP4, NDUFB6, WASH3P, STX5, MCEE,
NPHP3-ACAD11, F8A3, FKBP2, FLYWCH2, TTLL4, BRK1, OST4, RP11-244H3.4, PLPBP, KXD1, EIF2B1, TCHP, TREX1, COA4, RBX1, BLOC1S4, COMMD5, BLOC1S2, TRIP4, ECD, NAA38, ZFPL1, LXN, PIN4, IQSEC2,
NDUFA3, SYNJ2BP-COX16, C14orf119, ABHD13, ATP23, CTC-487M23.8, AIFM2, CYP39A1, ALKBH3, TMEM217, ORC3, ANKMY1, EWSR1, POMK, PPDPF, XRCC1, ATP5PF, BFAR, ARL6IP6, NMNAT3, SLC35A4, DR1, JOSD2, MTG1, CISD1,
GARIN5A, CAMTA1, ZNF767P, H2BC4, AC241585.1, GATB, SOX30, PLPP6, ZFP64, UBE2L5, PIP4K2C, MARCHF3, ZNF706, GTF2E1, GOLGA7, NABP2, NELFE, BABAM1, AL358852.1, SIRT7, ZNF346, PDSS2, EXOSC3, RBM42, SPA17,
ZNF226, ATF1, ZNHIT6, FARS2, DDX12P, CCL15-CCL14, DPY19L2P3, PRSS3, ADRM1, B3GAT3, BTD, C14orf93, UBQLN4, BOLA2, TBC1D10A, EIF4EBP1, SPRTN, B3GNT8, TMED5, ATP6AP1, H2BC7, MRFAP1L1, NDUFB11, RP11-196G11.1, ZNF606,
NRF1, C10orf95, OSGIN1, PPAN, PGAP2, JMJD7, SDAD1, C9orf152, DNAJC15, NTHL1, RP11-371E8.4, PAM16, COPS5, ZBTB17, NAA16, TBC1D31, SAAL1, CDK9, NDUFB4, SNX8, UBL4A, FOLR2, SH3BGRL3, CENPM, TAPBP,
ATP5MF, ZFR, CH507-9B2.1, RP11-404P21.8, OGDH, GPR35, FECH, RPH3AL, PSMD10, TRABD, NDUFB10, ISCA1, LYPLA2, MFSD8, PRR15L, DAD1, AC004980.7, COMMD3-BMI1, ZNF771, RABGGTA, PDCL3, UBE2L3, PFN1, SPIN2B, AK8,
RPTOR, THAP3, LMAN2L, RPF1, RP1-169K13.3, PRXL2B, RP11-849H4.2, ASCC1, PIK3R4, DND1P1, WDR83OS, ATOH1, SGSM3, ZFPM1, TMEM70, SRPRB, TM9SF1, ETFRF1, C1orf52, SGF29, METTL26, MORN2, CXXC5, SUCLG1, MRPL2,
RNF146, ZNRF2, RP11-26J3.4, TCN2, NUDT16L2P, COG1, INTS4, FXYD1, ADGRG1, MAP1LC3A, PIGF, CHAC2, H4C15, H3C8, PBDC1, ADGRF3, C2orf76, OGFOD1, TMUB1, PARP3, CDADC1, ANG, SPSB3, NDUFA8, RAB11B
